Gene list: NCIH2286
Species: Homo sapiens
Database: Harmonizome dataset CCLE Cell Line Gene Expression Profiles
Description: disease: small cell lung cancer; adeno- carcinoma; squamous cell carcinoma (Cell Line Ontology, CLO_0008069)
Set type: cell line
Association: gene-cell line associations by differential expression of gene across cell lines
Measurement: gene expression by microarray

High expression (216):
GARIN2, SPECC1L, SNRPD3, ZDHHC8, ZNF280B, BDNF, CNTNAP1, KIF18A, APBB2, UTP20, TMEM245, CDC20, DENND5A, APOBEC2, GNPNAT1, CTPS1, WTIP, TEAD1, LATS2, CABIN1, RSPRY1, SYNE1, CCDC85C, SEMA3E, CDO1,
PAQR7, PARPBP, EEIG2, CCDC158, LVRN, ESX1, IFNGR2, MC5R, UBA6, PSMA1, FAM53A, GNB1L, DDX60L, ARK2N, YDJC, ARL13B, ZNF519, MAMDC2, GUCD1, SERTAD1, TMEM41B, NKAIN4, MAPK1, NRDC, TFIP11,
SEC14L5, NFYB, GNAL, CSGALNACT1, MAEA, SRRD, SLF1, ASB7, SLC25A3, DAW1, DENND5B, FLJ16779, NR2C1, NEDD4, PPM1F, ZDHHC18, MIF, EGLN1, ZNF280A, DGCR8, UBE2L3, STYX, KIAA0825, FOXE3, EID3,
CCDC102A, TPST2, DNAJB6, CRKL, MARCHF4, THAP1, PHLDB3, NAP1L1, LRIF1, PLAUR, PDE4D, DMWD, DMAC2, SWAP70, LOC100286925, PTPRJ, CHMP1B, LOC400655, GUSBP5, FOXI1, TARS3, WDR43, SH2D5, SYDE1, GBX2,
PLEKHG2, BTBD10, RBP7, PMCH, LIN7C, GREB1L, HAPLN3, PDE8A, CCDC184, SFXN3, RAB12, ALKBH3, NR4A2, BIRC2, PKN2, STK33, PRKAG2, SNRNP40, AMOTL2, ANGPTL4, MEIOC, FCHO2, GNAT3, POTEKP, NAA15,
IRGQ, KIF5B, STMN1, CGA, EIF4E, SPHKAP, OR14J1, RAB36, ARHGAP10, PNMA8A, THAP7, MCTP2, FAT4, MYPN, TPH2, RBM24, EBNA1BP2, EPHA6, NUP98, LINC01465, SPAST, SYCP2, DNAJC24, TOPORS, PTPRN,
MAP6D1, CFAP418, EMC9, FBN3, HABP4, ANKRD50, WDR35, CBL, LAMC3, NOL10, KCNG3, SMC6, RPL27A, B9D2, AP5B1, HNRNPL, FUBP1, TXNRD3, LOC100505727, SERTAD3, DRC11, DNMBP, PSTK, L1TD1, MAP3K19,
QSER1, IWS1, SKIL, WWC2, MAGEA10, SH2D4A, MRTO4, CISD2, LINC00473, SMARCB1, THAP7-AS1, LINC01588, CHD5, SPATS2, SUN3, ZNF579, KCMF1, BEGAIN, PHF20, LOC100506691, GABBR2, GCG, NLRP3, ZFYVE28, CHST13,
PTP4A2, LSM14A, HECTD2, SUGP1, GREM2, TAAR2, SGO2, ZFP42, CREM, NOP58, ZSCAN22, LRRC36, XRCC4, LOC100268168, ATG12, KIR2DL3

Low expression (162):
MMUT, TSSK4, ACOT13, DXO, ARIH2, ABHD16A, FAM149B1, DOP1A, CNTN1, PLCH1, ZNF561, LMBRD1, CAPN11, SNRPD2, SPAG7, CUL9, LOC400794, ZNF669, HADHA, SMDT1, COX7A2, ARHGEF26-AS1, LY6G6D, INSIG1, NOX3,
CCDC25, NDUFA3, ATP6V1H, GOLGA7, TGM7, ARHGAP27P1, PALM3, KLHDC3, CNPY3, CDK5R2, TXN2, UQCR10, CCHCR1, ANKS1A, NAPA, AGA, RNF126P1, SEC24C, SLC50A1, MAPK14, TMEM31, TM9SF2, ILRUN, ADAMTS16, CMTR1,
C6orf47, ZNF614, PPP2R1A, MPLKIP, TRAV25, YIPF3, ZNF585A, ERGIC3, GABRA6, TKT, SIRPB2, CAT, HBD, RARRES2, DIRAS2, BORCS6, POLM, C6orf89, TEF, ZNHIT1, LOC100130111, ZNF397, ZNF700, LOC151484, MRPS18B,
FHIP1A, INPP5K, ADAMTSL5, FITM1, TBC1D10A, SELENOK, MYH1, SREBF2, NKX6-1, TRAF3IP2, MPC1, G6PD, DENND6B, PRLH, TTC19, ZNF816, CDPF1, CSMD1, CCDC134, UBR2, CHCHD7, DMGDH, NUCB1, SMIM26, C1orf21,
GTPBP2, CRYGC, MRPL14, DHX34, C16orf78, ERLIN2, CCDC51, ALDH6A1, CHMP2B, FOXO3, GLYCTK, ALG12, TOM1, UBD, VPS52, SLC19A4P, A1CF, ZG16, STAT2, LCN12, PRKAG1, SORCS1, MIR99AHG, GABARAP, ZNF688,
BCAS1, ZNF594, ZNF480, PPP2R5B, DBNL, BMF, ENGASE, ITGA11, NRM, H3C7, CLCN1, PWWP3B, EGF, HTR7, ZNF430, HOXB1, LOC100133039, RPL13A, VARS1, TRIM26, IGSF8, AFDN, ZNF32, QARS, LINC00173,
LCN1, DNASE1, MMAB, ACO2, ZNF239, ADCK5, TPGS1, MTIF3, STYXL2, MYH16, LGALS9, TEKT1
